GO term: stimulatory killer cell immunoglobulin-like receptor signaling pathway
Species: Homo sapiens
Database: Gene Ontology annotations
Description: The series of molecular signals initiated by a ligand binding to a killer cell immunoglobulin-like receptor capable of cellular activation.
Identifier: GO:0002222
Synonyms: stimulatory killer cell immunoglobulin-like receptor signalling pathway; stimulatory KIR signaling pathway
Parent terms: is a innate immune response activating cell surface receptor signaling pathway
Aspect: biological process
Evidence codes: IDA direct assay

Genes annotated directly (2):
- KIR2DS2 (killer cell immunoglobulin like receptor, two Ig domains and short cytoplasmic tail 2): involved in, IDA PMID:9655483
- TYROBP (transmembrane immune signaling adaptor TYROBP): involved in, IDA PMID:9655483
